Organism: Homo sapiens
Source: Harmonizome dataset DGIdb Drug Targets 2026
Set type: drug
Association: protein-drug associations by data aggregation and curation
Measurement: association by data aggregation

Genes (10):
CP, SLC25A20, KCNN3, KCNN2, TNF, KCNMA1, ATXN2, IDH1, KDM4A, TP53

Gene set: TETRANDRINE
Link: https://dgidb.org/results?searchType=drug&searchTerms=TETRANDRINE
